Organism: Mus musculus
Source: Mouse Genome Informatics, Mammalian Phenotype annotations of single-gene genotypes

Genes whose perturbation gives this phenotype (2):
- Lgr4 (leucine-rich repeat-containing G protein-coupled receptor 4): Lgr4<tm1.1(cre/ERT2)Npa>/Lgr4<tm1.1(cre/ERT2)Npa> PMID:24680895
- Zfp750 (zinc finger protein 750): Zfp750<tm1b(EUCOMM)Wtsi>/Zfp750<tm1b(EUCOMM)Wtsi> PMID:37115925

Phenotype: abnormal epidermal stem cell proliferation
anomaly in the ability of a somatic stem cell population that is part of the epidermis to undergo expansion by cell division
Identifier: MP:0011006
Parent terms: is a abnormal cell proliferation; is a abnormal epidermal stem cell physiology
